Gene list: tlx1
Species: Homo sapiens
Database: Harmonizome dataset GeneRIF Biological Term Annotations
Description: T-cell leukemia homeobox 1. This gene encodes a nuclear transcription factor that belongs to the NK-linked or NK-like (NKL) subfamily of homeobox genes. The encoded protein is required for normal development of the spleen during embryogenesis. This protein is also involved in specification of neuronal cell fates. Ectopic expression of this gene due to chromosomal translocations is associated with certain T-cell acute lymphoblastic leukemias. Alternate splicing results in multiple transcript variants. [provided by RefSeq, Sep 2010] (NCBI Entrez Gene Database, 3195)
Set type: biological term
Association: gene-biological term associations from literature-supported statements describing functions of genes
Measurement: association by literature curation

Genes (10):
TLX1, FHL1, MEIS1, TLE1, TLX3, RUNX1, PTPN2, MEIS2, NR5A1, ETS1
